Mycolicibacterium smegmatis: curated Gene Ontology annotations
Source: UniProt-GOA
Evidence codes: EXP inferred from experiment; IDA direct assay; ISS sequence or structural similarity

cytoplasm (cellular component, GO:0005737)
- gyrB (DNA gyrase subunit B): located in, EXP PMID:12000834
- gyrA (DNA gyrase subunit A): located in, EXP PMID:12000834
- dnaN (Beta sliding clamp): located in, ISS

DNA negative supercoiling activity (molecular function, GO:0034335)
- gyrB: enables, IDA PMID:8574396
- gyrA: enables, IDA PMID:8574396

DNA topoisomerase type II (double strand cut, ATP-hydrolyzing) activity (molecular function, GO:0003918)
- gyrB: enables, EXP PMID:12000834
- gyrA: enables, EXP PMID:12000834

arylamine N-acetyltransferase activity (molecular function, GO:0004060)
- nat (Arylamine N-acetyltransferase): enables, EXP PMID:12054803; enables, EXP PMID:9973365

lactate 2-monooxygenase activity (molecular function, GO:0050040)
- P21795 (L-lactate 2-monooxygenase): enables, EXP PMID:4640938

phosphoenolpyruvate carboxykinase (GTP) activity (molecular function, GO:0004613)
- pckG (Phosphoenolpyruvate carboxykinase [GTP]): enables, EXP PMID:11278451; enables, EXP PMID:17015450

thioredoxin-disulfide reductase (NADPH) activity (molecular function, GO:0004791)
- trxB (Thioredoxin reductase): enables, ISS
